Transcription factor: ZNF626 (zinc finger protein 626)
Species: Homo sapiens
Database: ChEA3, ARCHS4 co-expression library
Content: the 300 genes whose expression follows the factor's most closely across public RNA-seq samples

Co-expressed genes (300):
U2AF2, FAM221A, ZBTB8B, GANAB, UPF1, SZRD1, APH1A, TCF23, ZNF793, RAB35, HDGF, LRRC59, PRPF19, MOGS, BAG6, PRRC2A, CA5A, HNRNPL, ZNF713, EIF4G1, ATXN7L3, ZNF891, PRKCSH, HCAR1, SDF4,
NOP9, TAOK2, INPPL1, NPFFR1, SMG5, ISY1-RAB43, NACC1, BLTP2, NELFB, OLA1P3, TRAF7, SEC61A1, AP4S1, P4HB, HNRNPUL1, CCDC122, PKD1L2, MCF2L2, OR7D2, PPP6R1, MORN3, NFE2L1, AKT1, KIR3DX1, ZNF716,
HNRNPUL2-BSCL2, CENPB, MGAT4B, ZNF431, MINK1, CHMP4B, FLII, CLUH, CAPNS1, ZBTB8A, KDM5C, PPP1R9B, ZNF506, PCDHA4, USP5, INTS1, EEF2, ERF, TSLIG3C, GNB1, ZNF774, GNB2, TRIM73, RAB5C, ARHGDIA,
PES1, NUCB1, TMEM259, RAB1B, ZNF556, IZUMO2, DNAJC5, HTN1, SPATA6L, GRINA, HDLBP, PKM, TMEM266, GLB1L3, YKT6, SUPT6H, EIF4H, GCN1, ZNF665, ANKRD52, TRIM28, ZNF598, ARF3, ZNF99, SH3BP5L,
CATSPERG, PTPA, ANAPC2, IRAK1, FAM120A, LASP1, ZNF674, PCDHB1, PCNX3, SBF1, PSMD3, CIC, ZNF850, P2RX5-TAX1BP3, ZNF568, PBX2, CFAP69, ZNF382, PPP5D1P, RAD23B, SCAF1, NMNAT1, SLC4A2, HIRA, SNRNP70,
F2RL3, ZNF8, YBX1, DAZAP1, MAZ, EIF3B, VARS1, KIF6, MYH9, MPV17L, WDR1, MOGAT3, FAM227A, CHPF2, ACBD7, GTF2IRD2, CFAP92, FBRS, TRAPPC2, ZNF554, MRPS17P1, BCAS4, CSNK1G2, LMNB2, UBTF,
SART1, RPS6KA4, CYP27C1, ZNF320, DVL1, ACIN1, TMEM105, SEPTIN9, SLC39A7, SMARCD2, ASPA, ACTN4, TKT, CARM1, GALR1, PRKACA, ARHGEF2, NUGGC, PCDHA9, ZNF90, WTIP, ATAD3A, TPD52L2, LAMP1, CANT1,
PLXNB2, PIEZO1, RNFT2, CNR2, ATP1A4, LRRC57, RPS6KA5, CLPTM1, LINC02210, ZNF486, LHFPL5, ZNF829, RBM22P2, ZDHHC5, ZNF383, ZDHHC15, ZNF675, SND1, NANOG, CDC42BPB, ATP1A1, CALR, PCBD2, ZFP14, ARFGAP1,
TMEM213, SF3A1, CTDNEP1, NXNL2, USP19, KCNV1, MTFMT, ADGRD2, AKT1S1, PDCD6IPP2, C5AR2, CCDC169, PRR19, SCRIB, DCAF15, ZNF785, ZNF826P, ASB3, TLCD2, TFE3, SF1, ACOT11, ZNF490, RAVER1, PLEKHM2,
CMTR1, NEURL4, SEC16A, INCENP, INTU, TMC2, RILPL1, PAAF1, EFCAB6, CPSF7, PKN1, FOXL2NB, ESRRA, ZNF738, KLF16, PTGES3L, OGFR, CA5B, SLC14A2, ZNF737, FAM168B, ZNF273, ZBTB3, GABPB2, MAPKAPK2,
SLC9A4, LRRC74B, TMEM68, OPRD1, FBXO48, TVP23C, MTA2, PDZD7, DZANK1, PLEKHD1, MFN2, SLC26A8, ADAM15, EIF5A, PPP1R12C, ZNF557, POU5F2, USHBP1, EHBP1L1, CEACAM22P, AP1S1, FBXL19, PNPLA6, PDE4C, ABCA9,
MTND4P30, DAND5, GTF2IP7, NPAP1, ZBTB7B, UBE2Z, TMEM212, MLLT1, AMD1P4, FAM228B, UBE2M, TMEM116, HNRNPUL2, HERC2P5, HERC2P8, PCDHGA8, SREBF2, ZNF512B, RER1, ZC3H7B, PSPN, RNF40, MLEC, CCDC90B, TBC1D9B
